insulinoma
Homo sapiens, Alliance of Genome Resources disease annotations

A pancreatic cystadenoma that is characterized by the overproduction of insulin.

Identifier: DOID:3892
Synonyms: beta-cell adenoma; beta-cell adenomas; beta-cell tumor; insulinomas; insulinoma tumor suppressor gene locus; insulin-producing tumor of islet cells
Parent terms: is a pancreatic cystadenoma; is a Islet Cell Adenoma
Evidence codes: IDA direct assay; IEA electronic annotation; IEP expression pattern

Associated genes (10):
- CUX1 (cut like homeobox 1): marker, IEP PMID:25248790
- BTC (betacellulin): marker, IEP PMID:10724350
- RPS15 (ribosomal protein S15): marker via orthology, IEA based on Rps15 (Rno)
- TGFA (transforming growth factor alpha): marker, IEP PMID:8712689
- CXCL12 (C-X-C motif chemokine ligand 12): marker, IEP PMID:19013212
- INS (insulin): implicated, IDA PMID:8175958; IDA PMID:2565624
- SLC2A2 (solute carrier family 2 member 2): marker, IEP PMID:8421107; IEP PMID:12114701
- ADM (adrenomedullin): marker, IEP PMID:11331218
- TGFB1 (transforming growth factor beta 1): marker, IEP PMID:18058603
- NCAM1 (neural cell adhesion molecule 1): marker, IEP PMID:8972754
